Organism: Homo sapiens
Source: ChEA3 tissue library, upper GI
Content: genes co-expressed with the factor in samples of this tissue

Co-expressed genes (300):
BNC1, COL17A1, EIF5A, GJA3, KRT9, PFN1, CAPN1, PADI3, VAX2, WNT3A, HOXD11, RP11-262H14.5, PKM, SLC9A3P2, GEMIN8P4, NEK2P4, SSTR5, XRCC6P2, ULBP3, HMX1, WNT7B, KLK6, CDH3, SCD, AL021546.6,
FOXM1, RP11-989E6.13, ALG1L6P, MYBL2, PSPHP1, RANGAP1, FASN, FAM53A, FSCN1, EIF4H, SLC25A5P5, G6PD, EGFR, TLX1, RHOD, RP5-961K14.1, YWHAZP2, ANXA8, TSSK6, IQCJ-SCHIP1, CHCHD2P8, CCT5, HOXC9, KLK14, TEX19,
SRP9P1, PAX7, C1QL4, ALX4, KRT5, CDC25B, VAV2, GAPDHP38, MTX1LP, TIGD3, YBX1P2, HDGF, KLK9, CCT6A, KCNJ5-AS1, LHX3, IRAK1, KRT74, YWHAG, HOXD13, XRCC6, POTEF, CRYBB2, MYBBP1A, AC005336.4,
ABHD17AP4, PLK1, MTSS2, RP11-146E13.5, POLD2P1, PPIAP9, HOXC13, SAPCD2, DUSP5P1, ITGA6, FERMT1, HOXD12, HSPE1P3, ESPL1, AJUBA, HASPIN, EN1, GAPDHP69, KPNA2, ISG15, HNRNPA3P12, NUP188, YBX1, RP11-244F12.1, SSU72L5,
AHCY, CCT3, SACK1H, HSPE1-MOB4, ANXA2P1, SLC7A8, GPC1, RP11-603B24.2, CCT5P2, SSU72L2, RANP1, ACTG1P15, EIF4A1P7, RP11-61N20.3, GOT2, ACTL8, HNRNPA1P8, FAM201B, TSSK5P, HOXC10, KRT8P14, UBQLN4P1, UCN2, INHA, RPS6KA4,
GAPDHP58, LMNA, SUMF2, PRPS1P2, WNT10A, RP11-5P18.10, SLC3A2, LMNB1, ACTBP1, RP11-434D2.11, SLC7A5, CHCHD2, VOPP1, GABRD, NCAPD2, DEFB126, ESPNL, HNRNPA3P10, RP4-641G12.4, ARTN, CPA5, PDIA3, POTEKP, GTF2IP5, MYOF,
RANP6, OAS3, TUBB4B, SERPINB5, PLS3, NRG1, TPX2, DARS2, EEF1A1P16, GAPDHP65, CCDC71, SNRPFP1, POLR2A, RP11-500M8.7, RP11-540B6.2, IRX4, PRNP, HNRNPA1P26, ACTG1P11, ACTG1P2, CEP55, OR7C2, MROH6, UNC13D, EMX1,
MCM7, RP11-447H19.1, HSPD1, CHCHD2P2, XRCC6P5, FIBCD1, LY6E, CS, NACC1, KRT8P13, MARS1, ITGB4, KLRG2, AC018641.7, EIF4G1, TKT, PPP1R26, GARS1, RP11-274B21.4, RP11-571M6.15, SF3B3, TBC1D2, POM121, GALNT14, HMGA1P8,
GAPDH, YWHAZP4, SH2D2A, ALPP, GNB2, PCNPP1, AC090945.1, LDHA, NSUN2, NUP210, RP11-630I5.1, KRT8P48, SPMAP2, SCDP1, KRT8P5, ARHGAP23, SPANXA1, SPANXA2, OXCT2, BCAP31, ALDOA, PGAM1, SLC25A5, ARHGDIA, RPL7AP58,
ATP1A1, SNRPB, RPL9P29, CAV1, MSN, RCC2, RP11-565P22.6, EIF5AP4, HNRNPA1P28, GART, UGT1A3, TPD52L2, TTLL12, CSE1L, TUBB2BP1, PDLIM1, RP11-216L13.21, TPI1P2, TIMCCP1, YBX2, AC097711.1, LAMA5, TPM3, TBL1Y, ARF3,
NOLC1, IGFL1P1, EIF3B, RP11-598P20.3, HNRNPA1P59, SENP3-EIF4A1, ANLN, PKMP5, HOXD9, HMGA1, RPSAP76, PSPH, HSPD1P5, EIF3C, PSME2P2, SLC39A1, ACTBP2, RPN2, PXN, KRT8P18, H2BW1, GJB3, NOP2, NDOR1, EEF1A1P26,
PAK6, CCT7, GATA3, ATP5F1B, TAS2R38, RBMXP2, TAGLN2, RP3-323B6.1, DLX3, NECAB2, HK2P1, PPIAL4C, HTR6, RP11-293I14.2, PSAT1, TFAP2C, ANXA2P3, ZNF572, KCNH4, BNIP3P11, LGALS3BP, RPL4P1, KRT8P7, SETP14, CTD-2033A16.2

Transcription factor: SOX15 (SRY-box transcription factor 15)
